# riboflavin deficiency

Organism: Xenopus tropicalis
Source: Alliance of Genome Resources disease annotations
Evidence codes: IEA electronic annotation

A nutritional deficiency disease that is characterized by stomatitis, cheilosis, glossitis, conjunctivitis, and anemia, develops_from vitamin B2 (riboflavin) deficiency, has symptom red chapped lips, painful swollen tongue, sore throat, blurred vision, and fatigue, and has material basis in inadequate intake, endocrine disorder, liver disorder, alcoholism, and dialysis.

Associated genes (1):
- slc52a1 (solute carrier family 52 (riboflavin transporter), member 1): implicated via orthology, IEA based on SLC52A1 (Hsa)

Identifier: DOID:8454
Synonyms: ariboflavinosis; RBFVD; riboflavin deficiencies; riboflavin transporter deficiency type 1; RTD1; SLC52A1-RELATED CONDITION
Parent terms: is a nutritional deficiency disease; is a Vitamin B Deficiency
